# Gpr107

Organism: Mus musculus
Source: miEAA, miRTarBase mature

microRNAs (5):
mmu-miR-3065-5p, mmu-miR-1192, mmu-miR-495-3p, mmu-miR-191-5p, mmu-miR-15a-5p
